# sma-4 (Dwarfin sma-4;MH2 domain-containing protein) (part 2 of 3)

Organism: Caenorhabditis elegans
Source: TF2DNA, genes with a predicted binding site upstream

Predicted targets, continued:
F52F10.2, F52H2.15, F52H2.3, F52H2.5, F53A10.2, F53A2.11, F53B1.8, F53B2.1, F53B3.5, F53B3.6, F53B7.4, F53C11.1, F53C3.1, F53C3.4, F53C3.7, F53C3.8, F53E10.3, F53F1.4, F53F10.1, F53F4.15, F53F4.18, F53F4.2, F53F8.5, F53F8.6, F53G12.11,
F53G12.8, F53G12.9, F53G2.1, F53G2.3, F53G2.8, F53H1.4, F53H2.3, F53H4.2, F53H4.4, F54A3.5, F54A3.6, F54B3.1, F54B3.4, F54B8.1, F54B8.4, F54C1.1, F54C1.6, F54C1.8, F54C9.14, F54C9.3, F54C9.7, F54D1.6, F54D10.7, F54D10.9, F54D12.10,
F54D12.11, F54D12.2, F54D12.7, F54D12.8, F54D12.9, F54D5.23, F54D5.3, F54D5.4, F54D5.9, F54D8.6, F54E2.2, F54E7.6, F54E7.9, F54F11.1, F54F2.6, F54F7.2, F54G2.2, F54H12.2, F54H12.7, F55A11.6, F55A3.7, F55A4.4, F55B11.2, F55B12.10, F55B12.2,
F55C10.5, F55C9.11, F55C9.14, F55D10.4, F55D12.1, F55D12.5, F55D12.6, F55E10.4, F55F10.3, F55F8.2, F55F8.7, F55G1.7, F55G11.10, F55G11.6, F55G11.7, F55G7.4, F55H12.2, F55H12.7, F56A11.4, F56A11.5, F56A4.10, F56A4.12, F56A4.2, F56A4.3, F56A4.5,
F56A6.5, F56A8.3, F56A8.8, F56B3.4, F56C9.10, F56C9.3, F56C9.8, F56D1.1, F56D2.2, F56D2.3, F56D5.5, F56D6.13, F56D6.14, F56D6.6, F56D6.8, F56D6.9, F56F10.2, F56F11.4, F56G4.7, F56H11.2, F56H6.13, F56H6.2, F56H6.3, F56H6.4, F56H6.7,
F56H9.6, F56H9.8, F57A10.4, F57A8.1, F57B1.1, F57B1.6, F57B1.8, F57B1.9, F57B9.1, F57C12.2, F57C7.4, F57C9.4, F57E7.4, F57F4.1, F57F4.2, F57G4.1, F57G9.7, F58A3.4, F58A4.6, F58A6.1, F58A6.9, F58B4.2, F58B6.1, F58D12.3, F58D5.2,
F58D5.3, F58D5.6, F58D5.7, F58D5.8, F58E2.3, F58E2.4, F58E2.5, F58E6.4, F58F12.2, F58F6.6, F58F9.1, F58F9.11, F58F9.6, F58F9.8, F58F9.9, F58G1.2, F58G11.4, F58G6.7, F58H1.7, F58H1.8, F58H10.1, F59A1.12, F59A2.5, F59A3.10, F59A3.12,
F59A3.7, F59A3.8, F59A6.10, F59A6.11, F59A6.4, F59A7.2, F59A7.7, F59B10.2, F59B10.6, F59B2.14, F59B2.15, F59B2.9, F59C12.4, F59C6.16, F59C6.18, F59C6.3, F59D6.1, F59E11.6, F59E12.9, F59F4.3, F59F5.4, faah-1, faah-3, faah-4, faah-6,
fahd-1, famh-161, famk-1, famp-1, fan-1, far-3, far-4, far-5, far-8, fard-1, fars-1, fars-2, fath-1, fau-1, fax-1, faxc-2, fbn-1, fbp-1, fbxa-10, fbxa-100, fbxa-101, fbxa-103, fbxa-105, fbxa-107, fbxa-108,
fbxa-111, fbxa-112, fbxa-116, fbxa-125, fbxa-128, fbxa-133, fbxa-135, fbxa-136, fbxa-14, fbxa-141, fbxa-143, fbxa-147, fbxa-148, fbxa-15, fbxa-150, fbxa-151, fbxa-154, fbxa-162, fbxa-164, fbxa-166, fbxa-167, fbxa-168, fbxa-169, fbxa-17, fbxa-170,
fbxa-171, fbxa-172, fbxa-174, fbxa-176, fbxa-18, fbxa-181, fbxa-182, fbxa-183, fbxa-184, fbxa-185, fbxa-195, fbxa-2, fbxa-200, fbxa-206, fbxa-208, fbxa-211, fbxa-214, fbxa-219, fbxa-222, fbxa-224, fbxa-28, fbxa-31, fbxa-35, fbxa-37, fbxa-39,
fbxa-4, fbxa-44, fbxa-47, fbxa-48, fbxa-52, fbxa-57, fbxa-60, fbxa-62, fbxa-72, fbxa-73, fbxa-76, fbxa-77, fbxa-78, fbxa-79, fbxa-82, fbxa-83, fbxa-84, fbxa-85, fbxa-86, fbxa-88, fbxa-89, fbxa-9, fbxa-90, fbxa-91, fbxa-92,
fbxa-98, fbxb-103, fbxb-106, fbxb-107, fbxb-11, fbxb-111, fbxb-112, fbxb-117, fbxb-119, fbxb-12, fbxb-13, fbxb-17, fbxb-18, fbxb-19, fbxb-2, fbxb-22, fbxb-26, fbxb-31, fbxb-33, fbxb-34, fbxb-35, fbxb-36, fbxb-37, fbxb-38, fbxb-39,
fbxb-41, fbxb-42, fbxb-43, fbxb-46, fbxb-47, fbxb-5, fbxb-52, fbxb-58, fbxb-6, fbxb-60, fbxb-64, fbxb-65, fbxb-66, fbxb-68, fbxb-69, fbxb-71, fbxb-72, fbxb-74, fbxb-76, fbxb-8, fbxb-81, fbxb-82, fbxb-83, fbxb-84, fbxb-86,
fbxb-87, fbxb-88, fbxb-90, fbxb-92, fbxb-95, fbxb-96, fbxb-97, fbxb-99, fbxc-1, fbxc-10, fbxc-11, fbxc-12, fbxc-14, fbxc-15, fbxc-18, fbxc-19, fbxc-2, fbxc-21, fbxc-24, fbxc-25, fbxc-28, fbxc-3, fbxc-30, fbxc-31, fbxc-32,
fbxc-33, fbxc-34, fbxc-35, fbxc-37, fbxc-38, fbxc-4, fbxc-42, fbxc-43, fbxc-44, fbxc-45, fbxc-47, fbxc-5, fbxc-50, fbxc-51, fbxc-52, fbxc-55, fbxc-8, fbxc-9, fbxl-2, fbxl-4, fbxo-11.2, fcho-1, fdx-2, fem-3, fer-1,
fhod-1, fic-1, figo-1, fipp-1, fipr-13, fipr-14, fipr-15, fipr-17, fipr-18, fipr-19, fipr-2, fipr-20, fipr-22, fipr-23, fipr-28, fipr-3, fipr-7, fkb-5, fkb-6, fkb-7, fkh-10, fkh-2, fkh-4, fkh-6, fkh-7,
fkh-9, flad-1, flap-1, fld-1, flh-3, fli-1, flp-10, flp-13, flp-18, flp-20, flp-23, flp-27, flp-5, fmil-1, fmo-1, fmo-3, fmo-5, fnip-2, fog-2, folt-1, folt-2, fozi-1, fpn-1.2, frm-1, frm-10,
frm-7, frm-8, frpr-10, frpr-11, frpr-13, frpr-15, frpr-2, frpr-21, frpr-3, frpr-6, frpr-8, fshr-1, ftn-1, ftt-2, fubl-2, fut-1, fut-2, fut-3, fut-6, fzo-1, fzy-1, gadr-2, gadr-3, gadr-4, gadr-6,
gana-1, gap-1, gap-2, gar-1, gar-3, garr-1, gars-1, gba-1, gba-2, gbf-1, gbh-2, gcc-1, gcl-1, gclm-1, gcn-1, gcn-2, gcp-2.1, gcsh-1, gcst-1, gcy-14, gcy-19, gcy-2, gcy-22, gcy-25, gcy-28,
gcy-29, gcy-3, gcy-33, gcy-6, gcy-7, gcy-8, gcy-9, gda-1, gdi-1, gegf-1, gei-13, gei-4, gem-1, gem-4, ger-1, gex-3, gex-4, gex-5, gfi-2, gfi-3, gfl-1, gfrp-1, gip-1, gip-2, git-1,
gkow-1, gla-3, glam-5, glb-11, glb-13, glb-14, glb-19, glb-2, glb-22, glb-25, glb-27, glb-29, glb-30, glb-5, glb-6, glb-7, glb-8, glc-1, glc-4, glct-1, glct-2, glct-6, gld-1, gldi-3, gldi-4,
gldi-7, gldr-2, glel-1, glh-1, glh-2, glh-3, gln-1, gln-6, glna-2, glna-3, glo-3, glo-4, glr-10, glrx-10, glrx-22, glt-1, glt-4, glt-6, glt-7, gly-13, gly-15, gly-17, gly-18, gly-3, gly-5,
gly-7, gly-9, gmap-2, gmap-3, gmd-2, gmeb-1, gmeb-2, gmpr-1, gnrr-1, gnrr-3, gnrr-6, gon-1, gon-14, gon-4, gop-2, gop-3, gopc-1, gos-28, got-1.2, got-1.3, got-2.1, gpa-12, gpa-3, gpa-9, gpaa-1,
gpb-1, gpb-2, gpc-1, gpch-1, gpcp-1, gpcp-2, gpd-4, gpdh-2, gpdh-3, gphr-1, gpn-1, grd-11, grd-14, grd-16, grd-3, grd-5, grd-8, grdn-1, grl-1, grl-11, grl-12, grl-14, grl-15, grl-16, grl-17,
grl-2, grl-22, grl-25, grl-28, grl-30, grl-31, grl-9, gro-1, grp-1, grsp-2, gsa-1, gskl-1, gsox-1, gsp-4, gsr-1, gst-1, gst-10, gst-12, gst-13, gst-14, gst-15, gst-17, gst-18, gst-19, gst-2,
gst-20, gst-22, gst-26, gst-28, gst-29, gst-33, gst-34, gst-35, gst-36, gst-40, gst-41, gst-42, gst-44, gst-7, gstk-1, gsto-2, gsy-1, gtap-1, gtf-2E2, gtf-2F1, gtf-2F2, gtf-2H3, gtf-2H4, gtf-2H5, gtl-1,
gtnt-15, gtnt-16, gtnt-17, gtnt-19, gtnt-2, gtnt-20, gtnt-22, gtnt-23, gtnt-24, gtnt-25, gtnt-26, gtnt-30, gtnt-31, gtnt-32, gtnt-35, gtnt-38, gtnt-4, gtnt-40, gtnt-41, gtnt-42, gtnt-46, gtnt-47, gtnt-49, gtnt-51, gtnt-53,
gtnt-54, gtnt-56, gtnt-7, gtr-1, guk-1, gur-3, gur-4, gur-5, gut-2, gyg-1, gyg-2, H01G02.1, H03E18.1, H03E18.2, H03G16.1, H04D03.6, H04J21.1, H04M03.11, H05C05.3, H05C05.4, H05L14.1, H05L14.2, H06H21.11, H06H21.8, H06I04.3,
H06I04.6, H08J11.2, H08J19.1, H09G03.1, H10D18.6, H10E21.1, H10E21.5, H12D21.10, H12D21.3, H12D21.6, H12I13.1, H12I13.2, H12I13.3, H12I19.115, H12I19.116, H13N06.2, H14A12.5, H14E04.3, H14E04.4, H14N18.2, H14N18.4, H19J13.2, H20E11.3, H20J04.4, H20J04.6,
H21P03.10, H23N18.6, H25K10.1, H25K10.2, H27A22.1, H29C22.1, H31B20.1, H31B20.2, H35B03.1, H35N09.2, H37A05.2, H38K22.4, H38K22.6, H38K22.7, H39E20.1, H39E23.2, H40L08.1, H40L08.2, hacd-1, haf-1, haf-4, haf-7, haf-9, ham-1, ham-3,
hars-1, hasp-2, hat-1, hcf-1, hch-1, hda-2, hda-3, hda-5, hda-6, hdl-2, hecw-1, heh-1, hel-1, helq-1, henn-1, her-1, herc-1, herd-1, heri-1, hex-4, hgap-1, hgap-2, hgo-1, hil-1, hil-2,
hil-4, hil-7, him-1, him-18, him-3, him-4, him-5, him-8, hint-3, hip-1, hira-1, his-10, his-11, his-12, his-14, his-15, his-16, his-17, his-19, his-20, his-21, his-22, his-24, his-26, his-29,
his-3, his-30, his-31, his-32, his-33, his-34, his-35, his-37, his-39, his-4, his-41, his-42, his-43, his-44, his-46, his-47, his-48, his-51, his-52, his-53, his-54, his-56, his-57, his-58, his-6,
his-61, his-62, his-64, his-65, his-66, his-67, his-68, his-7, his-74, his-8, hizr-1, hlh-1, hlh-11, hlh-14, hlh-17, hlh-27, hlh-31, hlh-34, hlh-4, hlh-6, hmg-20, hmg-4, hmgr-1, hmgs-1, hmit-1.1,
hmit-1.2, hmit-1.3, hmt-1, hop-1, hosl-1, hot-1, hot-8, hpa-1, hpk-1, hpl-1, hpo-15, hpo-19, hpo-25, hpo-26, hpo-27, hpo-31, hpo-36, hpo-38, hpo-6, hpo-8, hpo-9, hpr-17, hrde-1, hrg-13, hrg-14,
hrg-5, hrg-7, hrg-9, hrpc-1, hrpf-1, hrpr-1, hsd-3, hse-5, hsf-2, hsp-1, hsp-110, hsp-12.1, hsp-12.2, hsp-12.3, hsp-16.2, hsp-16.21, hsp-16.41, hsp-4, hsp-70, hsp-90, hst-2, htas-1, htip-2, htp-3, htz-1,
hum-5, hum-7, hus-1, hxk-3, hyl-1, hyls-1, hzl-1, iars-1, icmt-1, icp-1, idhb-1, idi-1, idpb-2, idpb-4, idpb-5, idpc-7, idpp-11, idpp-12, idpp-14, idpp-5, idpp-8, idpp-9, ifa-1, ifa-4, ifas-1,
ifb-2, ifbp-1, ifc-2, ife-3, ifet-1, ift-139, ift-81, ify-1, igcm-2, igdb-2, igeg-1, igeg-2, ikb-1, ilc-17.1, ilcr-1, ilcr-2, ile-2, ilkp-1, ilys-5, ima-1, ima-3, imb-3, immp-1, immt-1, imp-3,
imph-1, inf-1, inft-2, inpp-1, inpp-5K, ins-1, ins-10, ins-11, ins-12, ins-19, ins-20, ins-23, ins-24, ins-26, ins-28, ins-29, ins-31, ins-33, ins-35, ins-37, ins-38, ins-39, ins-5, ins-6, ins-7,
ins-8, ins-9, inso-1, intk-1, ints-5, ints-7, ints-8, inx-10, inx-12, inx-14, inx-16, inx-18, inx-19, inx-3, inx-5, inx-8, inx-9, ipla-1, ipla-3, ipla-5, ipla-7, ippk-1, ire-1, irg-5, irg-6,
irk-1, irk-2, irld-11, irld-16, irld-20, irld-21, irld-22, irld-24, irld-27, irld-28, irld-3, irld-32, irld-34, irld-35, irld-38, irld-40, irld-44, irld-45, irld-47, irld-53, irld-59, irld-60, irld-65, irld-66, irld-7,
iscu-1, isp-1, ist-1, istr-1, isw-1, itr-1, itsn-1, ivph-3, jac-1, JC8.16, JC8.4, jip-1, jkk-1, jmjc-1, jmjd-1.2, jmjd-3.1, jmjd-3.3, jmjd-5, jnk-1, jud-4, jun-1, K01A12.3, K01A2.10, K01A2.4, K01A2.5,
K01A6.4, K01A6.5, K01A6.8, K01B6.4, K01C8.2, K01D12.10, K01D12.7, K01D12.8, K01D12.9, K01F9.2, K01G5.10, K01H12.4, K02A2.1, K02B12.2, K02B2.6, K02B7.3, K02B9.3, K02C4.2, K02C4.5, K02D10.8, K02D3.1, K02E10.5, K02E11.11, K02E11.5, K02E11.6,
K02E2.7, K02E7.10, K02E7.11, K02E7.4, K02E7.6, K02E7.7, K02F3.2, K02F6.1, K02F6.4, K02F6.7, K02G10.15, K02G10.5, K03A1.4, K03A11.1, K03A11.5, K03B4.2, K03B4.6, K03B8.6, K03D7.8, K04C1.3, K04C2.2, K04F10.7, K04G11.3, K04G2.10, K04G2.12,
K04G2.4, K04G2.7, K04G2.9, K04G7.1, K04H4.5, K04H8.2, K05B2.2, K05B2.4, K05C4.8, K05D4.9, K05F6.10, K05F6.14, K05F6.4, K05F6.8, K06A4.10, K06A4.6, K06A4.7, K06A5.2, K06A9.2, K06B4.15, K06B4.3, K06B9.2, K06H6.1, K06H6.2, K06H6.6,
K06H7.1, K06H7.2, K06H7.7, K06H7.8, K07A1.1, K07A1.10, K07B1.7, K07C11.7, K07C5.13, K07D4.5, K07D4.6, K07E1.1, K07E12.2, K07E3.1, K07E3.2, K07E8.7, K07F5.14, K07F5.16, K07F5.7, K07G6.1, K07H8.11, K07H8.12, K07H8.2, K08A2.2, K08B12.3,
K08B4.5, K08B5.2, K08C7.1, K08C7.7, K08C9.10, K08C9.6, K08C9.7, K08D10.14, K08D12.8, K08D8.2, K08D8.5, K08D8.6, K08D8.7, K08D9.4, K08D9.9, K08E4.3, K08E5.1, K08E7.5, K08E7.6, K08F11.1, K08F4.12, K08F9.1, K08F9.4, K08H10.6, K08H2.3,
K08H2.5, K08H2.7, K09A9.8, K09C4.10, K09C4.4, K09C4.6, K09C4.7, K09C4.9, K09C6.7, K09C6.8, K09C8.8, K09D9.3, K09E4.4, K09E9.3, K09E9.4, K09E9.7, K09F5.1, K09F6.10, K09F6.11, K09F6.4, K09F6.6, K09F6.9, K09G1.1, K09G1.3, K09H11.10,
K09H11.4, K09H11.5, K09H11.6, K09H11.9, K09H9.8, K09H9.9, K10B3.1, K10B4.3, K10C2.2, K10C9.1, K10C9.7, K10C9.9, K10D11.4, K10D11.7, K10G4.15, K10G4.16, K10G9.2, K10H10.13, K10H10.4, K10H10.5, K11D12.11, K11D12.6, K11D12.7, K11D2.1, K11D9.3,
K11E4.6, K11E8.7, K11G12.6, K11H12.1, K11H12.11, K11H12.3, K11H12.9, K11H3.4, K11H3.5, K12B6.11, K12B6.4, K12B6.6, K12B6.8, K12B6.9, K12C11.1, K12C11.5, K12C11.7, K12D12.4, K12D9.1, K12H4.6, K12H4.7, K12H6.12, K12H6.2, K12H6.8, kat-1,
kbp-2, kca-1, kcc-1, kcc-2, kcnl-2, kdin-1, kdp-1, kel-20, kel-3, ketn-1, kgb-1, kin-10, kin-23, kin-24, kin-30, kin-31, kin-32, kin-34, kin-35, klc-1, kle-2, klf-1, klf-3, klp-10, klp-11,
klp-12, klp-15, klp-18, klp-4, klp-7, kmo-1, kmo-2, knl-1, knl-2, knl-3, kola-2, kola-3, kqt-3, ksr-1, kvs-2, kvs-3, kvs-5, kxd-1, kynu-1, lab-2, lact-1, lact-2, lact-4, lact-6, lact-7,
lact-8, lact-9, lad-2, laf-1, lap-2, larp-1, lat-1, lat-2, lbp-2, lbp-8, lcmt-1, ldh-1, ldp-1, lec-1, lec-12, lec-6, lect-2, lelo-4, lem-3, leo-1, let-19, let-23, let-355, let-363, let-383,
let-413, let-504, let-522, let-60, let-721, let-765, let-767, let-858, let-92, let-99, lev-10, lev-11, lev-9, lex-1, lgc-13, lgc-14, lgc-15, lgc-18, lgc-22, lgc-23, lgc-24, lgc-26, lgc-28, lgc-29, lgc-31,
lgc-32, lgc-34, lgc-36, lgc-37, lgc-39, lgc-40, lgc-41, lgc-49, lgc-50, lgc-51, lgc-55, lgc-56, lgc-6, lgc-8, lgc-9, lgg-1, lgl-1, lgmn-1, lhgd-1, lido-12, lido-18, lido-4, lim-4, lim-9, lin-10,
lin-13, lin-17, lin-2, lin-22, lin-29, lin-3, lin-40, lin-42, lin-48, lin-49, lin-53, lin-54, lin-61, lin-66, lin-9, linc-114, linc-121, linc-29, linc-4, lipl-4, lipl-8, lips-11, lips-12, lips-13, lips-14,
lips-17, lips-2, lips-5, lips-6, lips-7, lips-8, lips-9, lipt-1, lir-3, lit-1, lite-1, lmbr-1, lmd-1, lmn-1, lmp-2, lmtr-5, lnkn-1, lntl-1, lonp-1, lonp-2, lov-1, lpd-2, lpd-3, lpd-6, lpd-7,
lpd-9, lpr-4, lrk-1, lro-1, lron-1, lron-12, lron-13, lron-14, lron-2, lron-3, lrpr-1, lrr-1, lrx-1, lsl-1, lsm-3, lsm-6, lst-1, lst-2, lsy-12, lsy-13, lsy-2, lsy-22, ltah-1.1, ltah-1.2, ltd-1,
luc-7L3, lury-1, lys-4, lys-5, lys-8, M01A12.4, M01B12.4, M01B2.8, M01D7.1, M01D7.9, M01E5.4, M01G12.14, M01G12.6, M01G12.7, M01G4.1, M01G5.1, M01H9.3, M01H9.4, M01H9.5, M02A10.1, M02B1.3, M02D8.5, M02D8.7, M02E1.1, M02F4.3,
M02G9.4, M03A1.3, M03A8.3, M03B6.1, M03B6.3, M03B6.5, M03C11.1, M03D4.4, M03E7.1, M03E7.3, M03F8.5, M03F8.7, M04B2.4, M04B2.7, M04C3.1, M04C3.2, M04C7.3, M04C9.1, M04C9.2, M04D8.4, M04D8.5, M04D8.7, M04F3.4, M04G7.1, M04G7.2,
M05B5.1, M05B5.7, M110.3, M110.9, M117.3, M117.4, M142.8, M151.2, M151.9, M153.5, M162.15, M162.5, M163.7, M176.11, M176.4, M18.6, M199.8, M199.9, M57.2, M6.11, M60.4, M60.6, M60.7, M70.1, M70.5,
mab-10, mab-31, maco-1, madd-3, madf-10, madf-11, madf-2, madf-5, madf-6, madf-9, maf-1, mafr-1, magi-1, magu-1, magu-2, magu-3, mak-1, mak-2, malt-1, mam-1, mam-2, mam-5, mam-7, mans-2, mans-4,
map-1, map-2, maph-1.2, marc-2, marc-3, marc-4, marc-5, mask-1, math-1, math-10, math-11, math-13, math-14, math-15, math-18, math-19, math-21, math-23, math-24, math-29, math-31, math-32, math-34, math-44, math-46,
math-5, math-50, math-6, mau-8, max-2, mbd-2, mboa-1, mboa-2, mboa-3, mboa-5, mboa-7, mca-1, mca-2, mcm-10, mcm-2, mcm-3, mcm-4, mcm-5, mcm-6, mct-1, mct-2, mcu-1, mdf-1, mdh-2, mdl-1,
mdt-11, mdt-18, mdt-19, mdt-20, mdt-22, mdt-28, mdt-29, mdt-31, mdt-6, mec-1, mec-14, mec-15, mec-19, mec-2, mec-5, mecr-1, mecr-2, med-1, med-2, meic-1, mek-2, mekk-3, mel-11, mel-46, memi-1,
mep-1, mes-1, mes-3, mesp-1, met-2, metl-13, metl-6, metr-1, mex-1, mex-5, mfb-1, mfsd-10, mfsd-13.2, mfsd-8.1, mfsd-8.3, mgl-1, mgl-2, mgl-3, mib-1, mics-1, micu-3, mif-2, mif-4, mig-1, mig-10,
mig-14, mig-17, mig-18, mig-22, mig-32, mig-39, mig-5, mig-6, mihp-1, mip-2, mis-12, mjl-1, mkk-4, mks-5, mksr-2, mlc-2, mlc-3, mlc-4, mlc-5, mlc-7, mlcd-1, mlh-1, mlk-1, mlp-1, mls-2,
mlst-8, mlt-11, mlt-7, mlt-9, mltn-1, mltn-10, mltn-11, mltn-3, mltn-4, mltn-7, mltn-8, mltn-9, mmaa-1, mml-1, mms-19, mnp-1, moa-2, moag-4, mob-2, mob-3, moc-2, mod-1, mog-2, mogs-1, mom-1,
mom-2, mom-4, mom-5, mop-25.1, mpc-2, mpk-1, mppb-1, mppe-1, mps-2, mps-3, mps-4, mpst-2, mpst-3, mpst-4, mpz-1, mpz-3, mpz-4, mpz-5, mpz-6, mrck-1, mrp-1, mrp-2, mrp-3, mrp-5, mrp-6,
mrp-7, mrpl-10, mrpl-12, mrpl-13, mrpl-16, mrpl-18, mrpl-20, mrpl-32, mrpl-36, mrpl-37, mrpl-4, mrpl-45, mrpl-47, mrps-12, mrps-18B, mrps-2, mrps-21, mrps-25, mrps-30, mrps-34, mrps-6, mrps-9, mrrf-1, mrt-1, msd-1,
msd-2, msd-3, msh-2, msh-4, msi-1, msp-3, msp-31, msp-33, msp-36, msp-45, msp-55, msp-56, msp-63, msp-64, msp-65, msp-74, msp-77, msp-79, msp-81, msrp-1, msrp-2, msrp-3, msrp-7, mtcl-1, mtcu-1,
mtcu-2, mter-4, mtk-1, mtl-2, mtm-3, mtq-2, mtx-2, mua-3, mua-6, mup-2, mus-101, mut-14, mxl-1, mxl-3, myo-2, myo-3, myrf-1, myrf-2, mys-2, mys-4, nac-1, nap-1, nape-1, nape-2, nas-12,
nas-13, nas-15, nas-16, nas-17, nas-19, nas-20, nas-21, nas-22, nas-23, nas-27, nas-33, nas-4, nas-5, nasp-1, nasp-2, natc-1, natc-2, natc-3, nca-2, ncam-1, ncap-1, ncl-1, ncr-2, ncs-5, ncs-6,
ncx-10, ncx-3, ncx-6, ndab-1, ndc-80, ndk-1, ndrr-2, ndua-2, ndua-7, ndub-7, nduc-2, nduf-6, nduf-7, nduv-3, ndx-2, ndx-3, ndx-7, ndx-8, ned-8, nekl-2, nekl-3, nekl-4, nep-1, nep-11, nep-13,
nep-15, nep-16, nep-17, nep-2, nep-20, nep-21, nep-4, nep-5, nep-6, nep-8, nep-9, nepr-1, nfki-1, nft-1, ngn-1, nhj-1, nhr-10, nhr-100, nhr-104, nhr-106, nhr-11, nhr-114, nhr-115, nhr-119, nhr-12,
nhr-120, nhr-121, nhr-122, nhr-123, nhr-124, nhr-125, nhr-13, nhr-131, nhr-135, nhr-136, nhr-138, nhr-142, nhr-143, nhr-144, nhr-148, nhr-149, nhr-150, nhr-152, nhr-154, nhr-156, nhr-157, nhr-16, nhr-162, nhr-168, nhr-169,
nhr-17, nhr-170, nhr-172, nhr-175, nhr-176, nhr-177, nhr-178, nhr-180, nhr-181, nhr-182, nhr-183, nhr-185, nhr-188, nhr-19, nhr-190, nhr-194, nhr-196, nhr-197, nhr-199, nhr-202, nhr-205, nhr-206, nhr-207, nhr-211, nhr-213,
nhr-215, nhr-216, nhr-219, nhr-221, nhr-222, nhr-223, nhr-225, nhr-227, nhr-228, nhr-23, nhr-231, nhr-234, nhr-235, nhr-237, nhr-238, nhr-241, nhr-242, nhr-243, nhr-245, nhr-246, nhr-248, nhr-249, nhr-252, nhr-256, nhr-26,
nhr-260, nhr-262, nhr-265, nhr-27, nhr-270, nhr-273, nhr-276, nhr-278, nhr-28, nhr-283, nhr-287, nhr-3, nhr-31, nhr-34, nhr-35, nhr-37, nhr-38, nhr-39, nhr-4, nhr-40, nhr-41, nhr-42, nhr-44, nhr-48, nhr-49,
nhr-51, nhr-57, nhr-58, nhr-59, nhr-60, nhr-61, nhr-63, nhr-64, nhr-65, nhr-66, nhr-67, nhr-70, nhr-72, nhr-73, nhr-74, nhr-84, nhr-85, nhr-9, nhr-96, nhr-98, nhx-4, nhx-5, nhx-6, nhx-8, nid-1,
nifk-1, nipa-1, nipi-3, nkat-1, nkat-3, nkb-1, nkb-2, nkb-3, nkcc-1, nlp-10, nlp-12, nlp-13, nlp-14, nlp-17, nlp-22, nlp-26, nlp-32, nlp-33, nlp-34, nlp-35, nlp-40, nlp-41, nlp-46, nlp-47, nlp-49,
nlp-51, nlp-52, nlp-55, nlp-58, nlp-59, nlp-61, nlp-63, nlp-71, nlp-78, nlp-8, nlp-80, nlp-82, nlp-88, nlp-9, nlp-91, nmad-1, nmat-1, nmgp-1, nmr-2, nmrk-1, nmt-1, nmur-1, nmur-2, noa-1, noca-1,
noca-2, nol-56, nol-58, nos-3, npa-1, npax-1, nphp-4, npl-4.1, npl-4.2, npp-14, npp-15, npp-16, npp-2, npp-20, npp-23, npp-4, npp-5, npp-7, npp-9, npr-1, npr-10, npr-12, npr-13, npr-19, npr-2,
npr-23, npr-27, npr-28, npr-36, npr-40, npr-41, npr-7, npr-8, nra-2, nrde-2, nrfl-1, nrps-1, nrx-1, nse-1, nsf-1, nspa-1, nspa-3, nspa-8, nspa-9, nspb-1, nspb-11, nspb-12, nspb-2, nspb-4, nspb-5,
nspb-6, nspb-7, nspb-8, nspb-9, nspd-1, nspd-3, nspd-6, nspd-7, nspd-8, nspd-9, nspe-5, nspe-6, nspe-8, nspf-3, nspg-1, nspg-11, nspg-13, nspg-5, nssp-12, nssp-13, nssp-19, nssp-2, nssp-20, nssp-22, nssp-25,
nssp-29, nssp-34, nssp-36, nssp-41, nssp-44, nssp-45, nssp-47, nssp-48, nssp-50, nssp-53, nssp-55, nssp-58, nssp-59, nssp-6, nssp-65, nssp-67, nssp-74, nssp-76, nssp-83, nssp-84, nssp-86, nssp-91, nst-1, nstp-2, nstp-3,
nstp-9, nsun-1, nsun-2, nsun-4, nsy-4, nsy-7, nta-1, nth-1, ntl-11, ntl-3, ntl-9, ntr-1, nubp-1, nud-2, num-1, numr-2, nuo-1, nuo-2, nurf-1, nxf-1, nxf-2, nxnr-1, nyn-2, oac-1, oac-10,
oac-13, oac-14, oac-16, oac-20, oac-21, oac-22, oac-23, oac-24, oac-29, oac-30, oac-31, oac-38, oac-39, oac-40, oac-43, oac-45, oac-49, oac-5, oac-51, oac-52, oac-53, oac-55, oac-8, oaz-1, obr-2,
obr-4, ocr-1, ocr-2, octr-1, odc-1, odd-1, oga-1, ogdh-2, ogt-1, oig-2, oig-8, ola-1, olrn-1, ooc-5, ops-1, ora-1, orc-3, orc-5, osg-1, osm-1, osm-10, osm-11, osm-12, osm-3, osta-2,
ostd-1, ostf-4, otpl-4, otpl-5, otub-2, otub-4, paa-1, pab-1, pab-2, pacs-1, paf-2, pafo-1, pag-3, pah-1, pals-10, pals-16, pals-17, pals-20, pals-28, pals-3, pals-33, pals-9, paml-1, paml-2, pamn-1,
panl-3, pap-1, paqr-1, par-1, par-2, par-3, par-4, par-5, par-6, parg-2, parp-2, pars-2, pas-4, pat-4, patr-1, paxt-1, pbo-4, pbs-3, pbs-5, pcaf-1, pcca-1, pck-1, pck-2, pcm-1, pcp-1,
pcrg-1, pcs-1, pct-1, pcyt-1, PDB1.1, pde-2, pde-4, pdf-1, pdfr-1, pdha-1, pdi-2, pdi-3, pdi-6, pdk-1, pdr-1, pdtf-1, pdxk-1, pdzd-8, peb-1, pef-1, pek-1, pelo-1, penr-1, pept-2, pept-3,
perm-1, perm-2, perm-4, pes-1, pes-10, pes-2.1, pes-2.2, pes-23, pes-4, pes-5, pes-7, pfas-1, pfd-1, pfk-1.2, pfkb-1.2, pfn-1, pfn-2, pfn-3, pgal-1, pgap-1, pges-2, pgk-1, pgl-1, pgl-3, pgm-1,
pgm-3, pgp-1, pgp-10, pgp-11, pgp-12, pgp-13, pgp-2, pgp-4, pgp-6, pgp-9, pgph-2, pgph-3, pgrn-1, pgs-1, pha-2, pha-4, phac-1, phaf-1, phat-2, phat-7, phat-8, phb-2, phdh-1, phf-10, phf-34,
phg-1, phip-1, phka-1, phkb-1, phlp-2, pho-12, pho-5, pho-6, pho-8, php-3, phy-2, picc-1, pid-3, pid-5, pie-1, pifk-1A, pigb-1, pigc-1, pigg-1, pigk-1, pigm-1, pign-1, pigo-1, pigs-1, pigu-1,
piit-1, pik-1, piki-1, pinn-1, pipp-4P, pir-2, pitr-2, pitr-3, pitr-4, pitr-6, pkal-1, pkc-2, pkhm-2, pks-1, plc-1, pld-1, plep-1, plk-2, pll-1, plp-1, plp-2, plpp-1.2, plpp-1.3, plr-1, plst-1,
plx-1, pmk-1, pmk-2, pmp-1, pmp-2, pmp-3, pmpl-1, pms-2, pmt-1, pnc-2, pnk-4, pnn-1, pno-1, pod-1, pola-1, pole-1, polh-1, poml-1, poml-2, poml-4, popl-1, popl-4, popl-7, pos-1, ppcd-1,
ppgn-1, pph-1, pph-5, ppk-1, ppk-2, ppk-3, ppm-1.G, ppt-1, pptr-2, ppw-1, pqbp-1.1, pqn-10, pqn-13, pqn-16, pqn-18, pqn-21, pqn-22, pqn-26, pqn-27, pqn-36, pqn-37, pqn-42, pqn-48, pqn-51, pqn-53,
pqn-54, pqn-63, pqn-68, pqn-70, pqn-8, pqn-83, pqn-91, prdm-14, prel-3, prg-1, prhg-1, pri-1, pri-2, prk-2, prmn-1, prmt-7, pro-2, pro-3, prom-1, prp-38, prp-39, prp-6, prp-8, prp-9, prx-10,
prx-14, prx-3, prx-6, psa-3, psf-1, psme-4, pssy-2, ptc-2, ptc-3, ptl-1, ptp-1, ptp-3, ptp-4A2, ptp-5.3, ptp-8, ptpn-22, ptps-1, ptr-1, ptr-10, ptr-14, ptr-15, ptr-18, ptr-19, ptr-24, ptr-25,
ptr-3, ptr-4, ptrg-1, pud-1.1, pud-1.2, pud-2.1, pud-2.2, pud-3, pudl-2, pugs-2, pugs-4, pugs-5, pwp-1, pxf-1, pxl-1, pxmp-4, pxn-1, pxn-2, pyc-1, pycr-4, pygl-1, pyk-1, pyt-1, pzls-1, qars-1,
qdpr-1, qns-1, qua-1, R01E6.2, R01E6.7, R01H2.7, R01H2.8, R02C2.7, R02D3.8, R02D5.1, R02D5.3, R02D5.6, R02D5.9, R02F11.3, R02F11.9, R02F2.1, R03E9.2, R03G5.6, R03G8.1, R03G8.6, R03H10.1, R03H10.5, R03H10.6, R03H10.7, R04A9.7,
R04A9.9, R04B5.5, R04B5.6, R04B5.7, R04D3.2, R04E5.7, R04E5.8, R04F11.3, R05A10.3, R05D3.3, R05D3.5, R05D3.6, R05D3.9, R05D7.3, R05D8.11, R05F9.9, R05G6.9, R05G9.3, R05G9R.1, R05H10.3, R05H10.7, R05H11.1, R05H5.4, R05H5.7, R06A10.3,
R06A10.5, R06B10.1, R06B10.2, R06C1.6, R06C7.6, R07B1.11, R07B1.13, R07B1.5, R07B1.7, R07B7.2, R07B7.8, R07C12.4, R07C3.13, R07E3.1, R07E4.1, R07E5.15, R07E5.4, R07H5.9, R08A2.2, R08B4.3, R08C7.11, R08D7.7, R08E3.3, R08E5.1, R08E5.4,
R08F11.4, R08F11.7, R09A8.2, R09A8.5, R09B5.11, R09E10.10, R09E10.13, R09E10.5, R09E10.6, R09E10.8, R09E12.9, R09F10.1, R09F10.3, R09F10.8, R09H10.3, R102.11, R102.4, R105.1, R107.5, R10D12.1, R10D12.10, R10D12.15, R10D12.6, R10E11.5, R10E4.11,
R10E8.8, R10E9.3, R10F2.4, R10H1.1, R10H10.4, R10H10.7, R11.4, R119.5, R11A5.3, R11D1.3, R11E3.2, R11F4.1, R11G1.1, R11G1.2, R11G10.3, R11G10.4, R11G11.3, R12A1.3, R12B2.6, R12B2.7, R12C12.9, R12E2.11, R12E2.13, R13A1.7, R13A5.15,
R13D11.1, R13D11.10, R13D11.3, R13D7.2, R13H4.6, R13H4.7, R144.11, R148.4, R148.7, R155.3, R160.10, R160.2, R160.3, R160.4, R193.1, R193.2, R52.6, R53.5, R74.2, R74.7, R74.8, rab-1, rab-10, rab-11.1, rab-3,
rab-30, rab-35, rab-5, rab-7, rabi-1, rabn-5, rabr-2, rac-2, rack-1, rad-51, rad-54.L, ral-1, ram-5, ran-4, ras-2, rbbp-5, rbg-1, rbg-2, rbm-25, rbm-26, rbm-34, rbm-39, rbr-2, rbx-1, rcat-1,
rcor-1, rde-10, rde-11, rde-12, rde-2, rdl-1, rdy-2, ref-2, rege-1, rep-1, reps-1, rexd-1, rfc-2, rfgp-2, rfk-1, rfl-1, rfp-1, rft-1, rga-1, rga-2, rga-3, rga-9, rgr-1, rgs-11, rgs-2,
rgs-7, rgs-8.1, rgs-8.2, rha-1, rha-2, rheb-1, rhgf-1, rhi-1, rhy-1, ribo-1, ric-8, rif-1.1, rif-1.2, rig-3, rig-5, rike-1, ril-1, ril-2, riok-3, rip-1, rips-1, rlbp-1, rmd-2, rme-1, rme-2,
rme-4, rme-6, rmh-2, rml-1, rml-4, rnf-1, rnf-121, rnf-145, rnf-5, rnh-2, rnp-6, rnp-7, rnt-1, rocf-1, rog-1, rol-1, rol-3, rol-6, rom-3, rom-4, row-1, rpa-2, rpap-2, rpb-10, rpb-2,
rpb-3, rpb-6, rpb-7, rpb-8, rpc-1, rpc-11, rpc-2, rpl-10a, rpl-11.2, rpl-12, rpl-13, rpl-13A, rpl-14, rpl-15, rpl-22, rpl-23A.2, rpl-26, rpl-29, rpl-3, rpl-31, rpl-37A, rpl-39, rpl-4, rpl-5, rpl-6,
rpl-9, rpn-1, rpn-12, rpn-13, rpn-2, rpn-3, rpn-6.2, rpn-7, rpn-9, rps-11, rps-12, rps-15A, rps-16, rps-24, rps-26, rps-28, rps-3, rps-4, rps-5, rps-6, rpt-1, rpt-2, rpt-3, rrc-1, rrf-2,
rsa-1, rsbp-1, rsd-2, rsd-3, rsd-6, rskd-1, rskn-2, rsl-24D1, rsp-1, rsp-2, rsp-3, rsp-5, rtcb-1, rtel-1, rund-1, ruvb-2, sacm-1L, saeg-1, sago-1, sago-2, sams-1, sams-3, sams-4, sams-5, samt-1,
san-1, sand-1, sap-49, saps-1, sas-4, sas-5, sax-3, sax-7, sca-1, scav-3, scav-5, scd-1, scl-10, scl-12, scl-13, scl-15, scl-18, scl-19, scl-20, scl-21, scl-24, scl-25, scl-3, scl-6, scl-7,
scl-8, sco-1, scp-1, scpl-1, scpl-4, scrm-2, scrm-5, scrm-6, scrm-8, scyl-1, sdc-1, sdc-2, sdc-3, sde-2, sdn-1, sds-22, sdz-1, sdz-10, sdz-11, sdz-13, sdz-14, sdz-15, sdz-18, sdz-19, sdz-2,
sdz-20, sdz-27, sdz-31, sdz-33, sdz-35, sdz-36, sdz-37, sdz-4, sdz-5, sdz-6, sdz-8, sdz-9, seb-3, sec-10, sec-11, sec-3, sec-61.A, sec-61.B, sec-61.G, secs-1, sedl-1, sek-4, sel-11, sel-15, seld-1,
selt-1.1, sem-4, sepa-1, ser-1, ser-2, ser-3, ser-4, serp-1.1, serp-1.2, sesn-1, set-1, set-10, set-11, set-13, set-14, set-2, set-20, set-26, set-30, set-31, set-4, set-5, seu-1, sfrp-1, sft-1,
sft-4, sftb-2, sftb-6, sftd-3, sfxn-1.1, sfxn-1.4, sfxn-1.5, sfxn-5, shc-1, shc-2, shn-1, shw-1, shw-3, sinh-1, sir-2.1, sir-2.3, ska-1, ska-3, skih-2, sknr-1, skpo-1, skpo-3, skr-1, skr-10, skr-12,
skr-13, skr-14, skr-15, skr-18, skr-19, skr-2, skr-3, skr-4, skr-5, skr-7, skr-9, slc-17.1, slc-17.4, slc-17.8, slc-17.9, slc-25A10, slc-25A21, slc-25A42, slc-25A51, slc-28.1, slc-36.2, slc-36.5, slc-46A, slc-5A12, slcf-2,
slcr-46.1, sld-2, slmp-1, slo-1, slrp-1, slt-1, sluh-7, sma-10, sma-5, smap-1, smc-5, smcl-1, smcr-8, smd-1, smg-3, smg-5, smg-7, smgl-2, smi-1, smk-1, smo-1, sms-2, sms-3, smu-2, smut-1
